Organism: Xenopus laevis
Source: Gene Ontology annotations
Aspect: biological process
Evidence codes: ISS sequence or structural similarity

Genes annotated directly (1):
- zdhhc15.L (zinc finger DHHC-type containing 15 L homeolog): acts upstream of or within, ISS

GO term: protein targeting to Golgi apparatus
The process of targeting specific proteins to the Golgi apparatus. Usually requires an organelle-specific protein sequence motif or a protein modification (for example a palmitoylation).
Identifier: GO:0140450
Parent terms: is a protein targeting; is a establishment of protein localization to organelle
